Organism: Homo sapiens
Source: Enrichr library Rummagene transcription factors
Set type: gene sets mined from supplementary tables of open-access papers
Resource: https://rummagene.com/

Genes (33):
- GON4L (gon-4 like)
- PNMT (phenylethanolamine N-methyltransferase)
- TRIM63 (tripartite motif containing 63)
- PMM2 (phosphomannomutase 2)
- CARTPT (CART prepropeptide)
- ZNF136 (zinc finger protein 136)
- COA7 (cytochrome c oxidase assembly factor 7)
- PACS1 (phosphofurin acidic cluster sorting protein 1)
- ELL2 (elongation factor for RNA polymerase II 2)
- TERF1 (telomeric repeat binding factor 1)
- REG3A (regenerating family member 3 alpha)
- ZNF124 (zinc finger protein 124)
- UGT3A2 (UDP glycosyltransferase family 3 member A2)
- SRSF9 (serine and arginine rich splicing factor 9)
- PALLD (palladin, cytoskeletal associated protein)
- YY1AP1 (YY1 associated protein 1)
- CAVIN4 (caveolae associated protein 4)
- ZNF670 (zinc finger protein 670)
- CASP6 (caspase 6)
- ACTRT2 (actin related protein T2)
- PRPF4 (pre-mRNA splicing tri-snRNP complex factor PRPF4)
- UGT3A1 (UDP glycosyltransferase family 3 member A1)
- CTCFL (CCCTC-binding factor like)
- SUSD6 (sushi domain containing 6)
- CASQ2 (calsequestrin 2)
- SCFD2 (sec1 family domain containing 2)
- TADA3 (transcriptional adaptor 3)
- ITPRIPL2 (ITPRIP like 2)
- SIX5 (SIX homeobox 5)
- IL21R (interleukin 21 receptor)
- REG3G (regenerating family member 3 gamma)
- ENKUR (enkurin, TRPC channel interacting protein)
- RHOQ (ras homolog family member Q)

Gene list: PMC10243915-uxad037 Suppl Supplementary Table s1a.pdf-105-HKR1 ZNF875
Study: PMC10243915
